MST1P2 (macrophage stimulating 1 pseudogene 2)
Homo sapiens, LncTarD

Positively regulated targets (1):
- SIRT1 (sirtuin 1): Urinary bladder cancer, ceRNA(miR-133b), Sirt1/p53 signaling pathway(+);chemoresistance(+); PMID 32052927
